MAPK8IP3 (Homo sapiens): relations recorded in MSigDB transcription factor motif sets

MAPK8IP3 has its expression controlled by ELK1; SF1.